Organism: Homo sapiens
Source: Harmonizome dataset GeneRIF Biological Term Annotations
Set type: biological term
Association: gene-biological term associations from literature-supported statements describing functions of genes
Measurement: association by literature curation

Genes (11):
- ADAM17 (ADAM metallopeptidase domain 17)
- CCL2 (C-C motif chemokine ligand 2)
- CCR5 (C-C motif chemokine receptor 5)
- CD163 (CD163 molecule)
- CD40 (CD40 molecule)
- CFB (complement factor B)
- CNR1 (cannabinoid receptor 1)
- CNR2 (cannabinoid receptor 2)
- LINGO1 (leucine rich repeat and Ig domain containing 1)
- SLC1A3 (solute carrier family 1 member 3)
- TNFRSF19 (TNF receptor superfamily member 19)

Gene set: macrophagesmicroglia
